GO term: positive regulation of protein localization to Cajal body
Species: Mus musculus
Database: Gene Ontology annotations
Description: Any process that activates or increases the frequency, rate or extent of protein localization to Cajal body.
Identifier: GO:1904871
Synonyms: positive regulation of protein localisation in Cajal body; positive regulation of protein localisation to Cajal body; positive regulation of protein localization in Cajal body; up regulation of protein localisation in Cajal body; up regulation of protein localisation to Cajal body; up regulation of protein localization in Cajal body
Parent terms: is a positive regulation of protein localization to nucleus; is a regulation of protein localization to Cajal body
Regulates: positively regulates protein localization to Cajal body
Aspect: biological process
Evidence codes: IEA electronic annotation; ISO sequence orthology; ISS sequence or structural similarity

Genes annotated directly (2):
- Larp7 (La ribonucleoprotein 7, transcriptional regulator): involved in, ISS; ISO
- Mepce (methylphosphate capping enzyme): involved in, ISS; IEA; ISO
